Transcription factor: KDM6B (lysine demethylase 6B) (part 3 of 3)
Species: Homo sapiens
Database: TFLink, small- and large-scale evidence

Targets, continued:
RBBP8NL, RBBP9, RBFA, RBFOX1, RBFOX2, RBIS, RBL1, RBL2, RBM10, RBM11, RBM12, RBM12B, RBM14, RBM15, RBM15B, RBM17, RBM19, RBM20, RBM22, RBM24, RBM25, RBM27, RBM28, RBM3, RBM33,
RBM34, RBM38, RBM39, RBM4, RBM42, RBM43, RBM45, RBM47, RBM48, RBM4B, RBM5, RBM6, RBM7, RBMS1, RBMS3, RBMXL1, RBP5, RBPJL, RBPMS, RBPMS2, RBSN, RBX1, RC3H1, RC3H2, RCAN1,
RCAN2, RCAN3, RCBTB1, RCBTB2, RCC1, RCCD1, RCHY1, RCL1, RCN2, RCOR1, RCOR2, RCOR3, RDH10, RDH13, RDH14, RDX, REC114, REC8, RECQL, RECQL4, REDIC1, REEP2, REEP4, REEP6, REL,
RELA, RELL1, RELN, REM1, REPIN1, REPS1, RER1, RERE, RERG, RESF1, REST, RET, REV1, REX1BD, REXO1, REXO2, REXO4, REXO5, RFC1, RFC2, RFC3, RFC4, RFC5, RFFL, RFK,
RFLNA, RFNG, RFPL2, RFT1, RFWD3, RFX1, RFX2, RFX3, RFX4, RFX5, RFX6, RFX7, RFXANK, RFXAP, RGCC, RGL1, RGL2, RGL3, RGL4, RGMA, RGN, RGP1, RGPD8, RGR, RGS10,
RGS12, RGS16, RGS19, RGS2, RGS3, RGS5, RGS6, RGS7, RGS7BP, RGS9BP, RHBDD1, RHBDD3, RHBDF1, RHBDL1, RHCE, RHCG, RHEB, RHEBL1, RHOA, RHOB, RHOBTB2, RHOC, RHOF, RHOG, RHOH,
RHOQ, RHOT2, RHOV, RHPN1, RHPN2, RIBC1, RIBC2, RIC8A, RIC8B, RICTOR, RIDA, RIF1, RIIAD1, RILP, RILPL1, RILPL2, RIMKLA, RIMOC1, RIMS2, RIMS3, RIN3, RING1, RINL, RINT1, RIOK1,
RIOK3, RIOX1, RIPK1, RIPK2, RIPK4, RIPOR1, RIPOR2, RIPOR3, RIPPLY3, RIT1, RITA1, RLF, RLIM, RMC1, RMDN1, RMDN2, RMDN3, RMI1, RMI2, RMND1, RMND5A, RMND5B, RMP64, RNASE11, RNASE4,
RNASEH1, RNASEH2A, RNASEH2B, RNASEH2C, RNASET2, RND3, RNF10, RNF103, RNF11, RNF111, RNF113A, RNF113B, RNF114, RNF115, RNF121, RNF122, RNF126, RNF13, RNF130, RNF135, RNF138, RNF139, RNF14, RNF141, RNF144A,
RNF144B, RNF145, RNF149, RNF151, RNF152, RNF157, RNF166, RNF167, RNF168, RNF169, RNF170, RNF175, RNF181, RNF182, RNF187, RNF19B, RNF2, RNF208, RNF212, RNF213, RNF214, RNF215, RNF216, RNF220, RNF224,
RNF225, RNF227, RNF25, RNF26, RNF31, RNF32, RNF34, RNF38, RNF4, RNF40, RNF41, RNF6, RNF7, RNF8, RNFT2, RNH1, RNMT, RNPEPL1, RNPS1, RO60, ROCK1, ROCK2, ROGDI, ROM1, ROMO1,
ROPN1L, RP2, RP9, RPA1, RPA3, RPAIN, RPAP1, RPAP2, RPAP3, RPE, RPF2, RPGR, RPGRIP1, RPGRIP1L, RPL10, RPL10A, RPL10L, RPL12, RPL13, RPL13A, RPL17, RPL17-C18orf32, RPL18, RPL18A, RPL19,
RPL22, RPL22L1, RPL23A, RPL26, RPL26L1, RPL27A, RPL28, RPL29, RPL3, RPL31, RPL32, RPL35, RPL36, RPL36AL, RPL37, RPL37A, RPL39L, RPL3L, RPL5, RPL6, RPL7, RPL7A, RPL8, RPL9, RPLP2,
RPN1, RPN2, RPP14, RPP21, RPP25, RPP25L, RPP30, RPP38, RPP40, RPRD1A, RPRD1B, RPRD2, RPRML, RPS10, RPS10-NUDT3, RPS11, RPS13, RPS14, RPS15, RPS16, RPS18, RPS19BP1, RPS2, RPS20, RPS21,
RPS24, RPS25, RPS28, RPS29, RPS3, RPS3A, RPS4X, RPS5, RPS6, RPS6KA1, RPS6KA3, RPS6KA4, RPS6KA5, RPS6KB2, RPS7, RPUSD1, RPUSD2, RPUSD3, RPUSD4, RRAD, RRAGA, RRAGB, RRAGC, RRAGD, RRAS,
RRBP1, RREB1, RRM2, RRM2B, RRN3, RRP1, RRP12, RRP15, RRP1B, RRP36, RRP7A, RRP8, RRP9, RSAD1, RSAD2, RSBN1, RSBN1L, RSF1, RSL1D1, RSPH1, RSPH14, RSPH6A, RSPRY1, RSRC1, RSRC2,
RSRP1, RSU1, RTCA, RTEL1, RTEL1-TNFRSF6B, RTF2, RTL10, RTL8A, RTN1, RTN2, RTN4IP1, RTN4RL1, RTRAF, RTTN, RUBCN, RUBCNL, RUFY1, RUFY2, RUFY4, RUNDC1, RUNDC3A, RUNX2, RUNX3, RUSC1, RUSC2,
RUSF1, RUVBL1, RUVBL2, RWDD1, RWDD2A, RWDD2B, RWDD3, RWDD4, RXRB, RXYLT1, RYBP, RYK, RYR1, S100A11, S100A2, S100A6, S100B, S1PR1, S1PR2, S1PR3, S1PR4, S1PR5, SAAL1, SAC3D1, SACK1A,
SACK1D, SACK1E, SACK1F, SACK1G, SACM1L, SAE1, SAFB, SAFB2, SAMD10, SAMD11, SAMD14, SAMD15, SAMD3, SAMD4A, SAMD4B, SAMM50, SAMTOR, SANBR, SAP130, SAP25, SAP30L, SAPCD2, SAR1A, SAR1B, SARAF,
SARM1, SARNP, SARS1, SARS2, SART1, SART3, SAT1, SAT2, SATB1, SATB2, SATL1, SAV1, SAXO1, SAXO2, SAXO6, SAYSD1, SBF1, SBF2, SBNO1, SBNO2, SCAF1, SCAF11, SCAF4, SCAF8, SCAI,
SCAMP1, SCAMP2, SCAMP3, SCAMP4, SCAMP5, SCAND3, SCAP, SCAPER, SCARA3, SCARF2, SCD, SCD5, SCFD1, SCGB2B2, SCGB3A1, SCGN, SCLT1, SCLY, SCMH1, SCN11A, SCN1B, SCN4A, SCN4B, SCN5A, SCN9A,
SCNN1G, SCO1, SCO2, SCRIB, SCRN2, SCRN3, SCRT1, SCUBE3, SCX, SCYL1, SDC1, SDC3, SDCBP, SDE2, SDF2, SDF2L1, SDF4, SDHA, SDHAF1, SDHAF2, SDHAF4, SDHD, SDR42E1, SEC11A, SEC13,
SEC14L1, SEC14L2, SEC14L5, SEC16A, SEC22A, SEC22C, SEC23B, SEC23IP, SEC24A, SEC24B, SEC24C, SEC31B, SEC61A2, SEC61B, SEC61G, SEC62, SEC63, SECISBP2, SEH1L, SEL1L, SEL1L2, SELENBP1, SELENOF, SELENOH, SELENOM,
SELENON, SELENOO, SELENOV, SELENOW, SEMA3B, SEMA3F, SEMA3G, SEMA4B, SEMA4D, SEMA4G, SEMA5B, SEMA6A, SEMA6D, SENP1, SENP2, SENP3, SENP3-EIF4A1, SENP5, SENP7, SEPHS1, SEPTIN1, SEPTIN11, SEPTIN2, SEPTIN3, SEPTIN4,
SEPTIN5, SEPTIN6, SEPTIN7, SEPTIN8, SEPTIN9, SERAC1, SERBP1, SERF2, SERGEF, SERHL2, SERINC3, SERINC4, SERINC5, SERP1, SERPINA1, SERPINA10, SERPINB1, SERPINB9, SERPINE1, SERPINE2, SERPINF1, SERPING1, SERPINH1, SERPINI1, SERTAD2,
SERTAD3, SERTAD4, SERTM1, SESN1, SESN2, SET, SETBP1, SETD1A, SETD1B, SETD2, SETD3, SETD5, SETD6, SETDB1, SETMAR, SETX, SEZ6, SEZ6L2, SF1, SF3A1, SF3A2, SF3A3, SF3B2, SF3B3, SF3B4,
SF3B6, SFI1, SFMBT1, SFMBT2, SFR1, SFRP2, SFRP5, SFSWAP, SFT2D1, SFT2D3, SFTA3, SFTPC, SFXN2, SFXN3, SFXN4, SGCB, SGCE, SGK1, SGK3, SGMS1, SGO1, SGO2, SGPL1, SGPP1, SGSH,
SGSM1, SGSM2, SGSM3, SGTA, SGTB, SH2B1, SH2B3, SH2D3A, SH2D3C, SH2D4B, SH2D5, SH2D6, SH2D7, SH3BGR, SH3BGRL2, SH3BGRL3, SH3BP1, SH3BP2, SH3BP5L, SH3D19, SH3GL1, SH3GL2, SH3GL3, SH3GLB1, SH3KBP1,
SH3PXD2A, SH3RF1, SH3RF2, SH3RF3, SH3TC1, SH3TC2, SHANK1, SHARPIN, SHB, SHBG, SHC2, SHC3, SHC4, SHF, SHFL, SHH, SHISA2, SHISA3, SHISA4, SHISA7, SHISA8, SHISA9, SHISAL2A, SHKBP1, SHLD2,
SHLD3, SHMT1, SHMT2, SHOC1, SHOC2, SHOX2, SHPK, SHQ1, SHROOM1, SHROOM3, SIAH1, SIAH2, SIDT2, SIGIRR, SIGLEC15, SIGMAR1, SIK2, SIK3, SIKE1, SIL1, SIM1, SIM2, SIN3A, SIN3B, SIPA1,
SIPA1L1, SIPA1L3, SIRAL2, SIRT1, SIRT2, SIRT3, SIRT5, SIRT6, SIRT7, SIT1, SIVA1, SIX2, SIX4, SIX5, SIX6, SKA3, SKI, SKIC2, SKIC3, SKIC8, SKIDA1, SKIL, SKP2, SLAIN1, SLAIN2,
SLBP, SLC10A7, SLC12A1, SLC12A2, SLC12A4, SLC12A6, SLC12A7, SLC12A8, SLC13A3, SLC15A3, SLC15A4, SLC16A1, SLC16A10, SLC16A11, SLC16A12, SLC16A3, SLC16A6, SLC16A7, SLC17A7, SLC17A9, SLC18A3, SLC18B1, SLC19A1, SLC19A2, SLC1A5,
SLC1A6, SLC1A7, SLC20A2, SLC22A15, SLC22A17, SLC22A23, SLC22A31, SLC22A4, SLC22A5, SLC23A2, SLC24A1, SLC24A4, SLC25A1, SLC25A10, SLC25A11, SLC25A12, SLC25A13, SLC25A15, SLC25A16, SLC25A17, SLC25A19, SLC25A22, SLC25A23, SLC25A24, SLC25A25,
SLC25A26, SLC25A27, SLC25A28, SLC25A29, SLC25A30, SLC25A34, SLC25A35, SLC25A36, SLC25A37, SLC25A39, SLC25A4, SLC25A40, SLC25A42, SLC25A45, SLC25A47, SLC25A5, SLC25A51, SLC25A52, SLC26A5, SLC26A6, SLC27A4, SLC27A5, SLC27A6, SLC29A1, SLC29A2,
SLC29A3, SLC2A1, SLC2A14, SLC2A4, SLC2A4RG, SLC2A6, SLC30A1, SLC30A2, SLC30A3, SLC30A4, SLC30A5, SLC30A7, SLC31A2, SLC32A1, SLC33A1, SLC33A2, SLC34A3, SLC35A1, SLC35A4, SLC35A5, SLC35B1, SLC35B3, SLC35B4, SLC35D1, SLC35D4,
SLC35E1, SLC35E2B, SLC35E3, SLC35E4, SLC35F1, SLC35F2, SLC35F4, SLC35F5, SLC35F6, SLC35G1, SLC35G6, SLC35H1, SLC36A1, SLC36A4, SLC37A1, SLC37A3, SLC38A10, SLC38A12, SLC38A2, SLC38A6, SLC39A1, SLC39A11, SLC39A12, SLC39A3, SLC39A6,
SLC39A7, SLC39A8, SLC39A9, SLC3A2, SLC41A2, SLC41A3, SLC43A1, SLC43A2, SLC44A1, SLC44A3, SLC45A3, SLC45A4, SLC46A3, SLC49A3, SLC49A4, SLC4A10, SLC4A11, SLC4A2, SLC4A3, SLC4A5, SLC4A7, SLC4A8, SLC51A, SLC52A2, SLC5A2,
SLC5A3, SLC5A5, SLC5A6, SLC60A2, SLC61A1, SLC66A1, SLC66A2, SLC66A3, SLC67A2, SLC68A1, SLC6A13, SLC6A15, SLC6A20, SLC6A5, SLC6A6, SLC6A7, SLC71A1, SLC75A1, SLC7A1, SLC7A10, SLC7A6, SLC7A6OS, SLC7A7, SLC8A1, SLC8A2,
SLC8B1, SLC9A1, SLC9A5, SLC9A6, SLC9A7, SLC9A8, SLC9B1, SLC9D1, SLCO3A1, SLCO4A1, SLCO4C1, SLCO6A1, SLF1, SLF2, SLFN11, SLFN13, SLFN5, SLIRP, SLIRP-OT1, SLIT1, SLITRK3, SLITRK5, SLK, SLTM, SLU7,
SLX4, SLX4IP, SLX9, SMAD2, SMAD4, SMAD5, SMAD6, SMAD7, SMAP2, SMARCA4, SMARCAD1, SMARCAL1, SMARCC1, SMARCC2, SMARCD1, SMARCD2, SMARCD3, SMC1A, SMC1B, SMC2, SMC3, SMC4, SMC5, SMC6, SMCHD1,
SMCO4, SMCR8, SMG1, SMG5, SMG6, SMG7, SMG9, SMIM10, SMIM10L1, SMIM10L2A, SMIM10L2B, SMIM12, SMIM13, SMIM14, SMIM15, SMIM17, SMIM19, SMIM29, SMIM36, SMIM5, SMIM7, SMIM8, SMKR1, SMO, SMOX,
SMPD1, SMPD2, SMPD3, SMS, SMTN, SMTNL2, SMU1, SMURF1, SMYD2, SMYD3, SMYD5, SNAI1, SNAI2, SNAI3, SNAP23, SNAP29, SNAP47, SNAPC1, SNAPC2, SNAPC3, SNAPC4, SNAPC5, SNAPIN, SNCB, SND1,
SNED1, SNN, SNPH, SNRK, SNRNP200, SNRNP40, SNRNP48, SNRNP70, SNRPA1, SNRPB, SNRPC, SNRPD1, SNRPD2, SNRPD3, SNRPE, SNRPF, SNRPN, SNTA1, SNTB2, SNU13, SNUPN, SNX1, SNX10, SNX11, SNX12,
SNX13, SNX14, SNX15, SNX16, SNX17, SNX18, SNX19, SNX21, SNX22, SNX24, SNX25, SNX29, SNX3, SNX30, SNX32, SNX33, SNX4, SNX5, SNX6, SNX8, SNX9, SOAT1, SOAT2, SOBP, SOCS1,
SOCS2, SOCS3, SOCS4, SOCS5, SOD2, SON, SORBS1, SORCS3, SORD, SORT1, SOS1, SOS2, SOWAHA, SOWAHB, SOWAHD, SOX11, SOX12, SOX18, SOX21, SOX30, SOX5, SOX6, SOX7, SOX8, SP1,
SP100, SP3, SP4, SP5, SP7, SP9, SPA17, SPACA6, SPACA9, SPACDR, SPAG1, SPAG16, SPAG4, SPAG7, SPAG8, SPAST, SPATA1, SPATA13, SPATA16, SPATA17, SPATA18, SPATA2, SPATA22, SPATA2L, SPATA32,
SPATA33, SPATA4, SPATS1, SPATS2, SPC24, SPC25, SPCS2, SPDYA, SPDYC, SPECC1, SPECC1L, SPEG, SPEN, SPESP1, SPG11, SPG7, SPHK2, SPIB, SPICE1, SPIDR, SPIN1, SPIN2B, SPIN4, SPINDOC, SPINK2,
SPINT1, SPIRE1, SPIRE2, SPMIP4, SPMIP5, SPNS3, SPO11, SPOCD1, SPOCK1, SPOCK3, SPON1, SPON2, SPOP, SPOUT1, SPPL2A, SPPL2B, SPPL3, SPRED1, SPRED2, SPRED3, SPRING, SPRY2, SPRY3, SPRYD3, SPRYD4,
SPRYD7, SPSB1, SPSB2, SPSB3, SPSB4, SPTAN1, SPTB, SPTBN1, SPTBN5, SPTLC1, SPTLC2, SPTSSB, SPTY2D1, SPX, SQLE, SQSTM1, SRA1, SRBD1, SRC, SRCAP, SRCIN1, SRD5A1, SRD5A2, SREBF1, SREBF2,
SREK1, SRGAP1, SRGAP3, SRI, SRM, SRMS, SRP14, SRP19, SRP54, SRP68, SRPK1, SRPK3, SRPRA, SRPRB, SRR, SRRD, SRRM2, SRRM3, SRRM5, SRRT, SRSF1, SRSF10, SRSF11, SRSF2, SRSF3,
SRSF4, SRSF5, SRSF6, SRSF7, SRSF9, SS18L1, SS18L2, SSBP2, SSBP3, SSBP4, SSC5D, SSH1, SSH2, SSH3, SSNA1, SSPN, SSPOP, SSR3, SSRP1, SSTR3, SSTR5, SSU72, SSUH2, SSX2IP, ST13,
ST18, ST20, ST3GAL1, ST3GAL2, ST3GAL4, ST6GAL1, ST6GALNAC3, ST6GALNAC4, ST6GALNAC6, ST7L, ST8SIA2, ST8SIA4, ST8SIA5, STAC, STAC2, STAG1, STAG2, STAG3, STAM2, STAMBP, STAP2, STARD10, STARD3, STARD4, STARD5,
STARD6, STARD7, STARD9, STAT2, STAT3, STAT5A, STAT5B, STAT6, STAU1, STC1, STEAP4, STIL, STIM1, STIMATE, STIMATE-MUSTN1, STIP1, STK10, STK11, STK11IP, STK16, STK25, STK26, STK3, STK31, STK32A,
STK32B, STK32C, STK33, STK36, STK38, STK38L, STK4, STK40, STKLD1, STMN1, STMN3, STMND1, STMP1, STN1, STOM, STOML1, STOML2, STON2, STOX1, STOX2, STPG1, STPG2, STPG3, STRA6, STRADA,
STRBP, STRIP2, STRN, STRN3, STT3B, STUB1, STX10, STX11, STX16, STX16-NPEPL1, STX18, STX1B, STX4, STX5, STX6, STXBP2, STXBP3, STXBP4, STXBP5, STXBP5L, STYK1, STYX, STYXL1, STYXL2, SUCLA2,
SUCLG1, SUCLG2, SUCO, SUDS3, SUFU, SUGCT, SUGP1, SUGT1, SULF1, SULF2, SULT1A1, SULT6B1, SUMF1, SUMF2, SUMO2, SUMO3, SUN1, SUN2, SUPT16H, SUPT20H, SUPT3H, SUPT4H1, SUPT5H, SUPT6H, SUPV3L1,
SURF1, SURF2, SURF4, SURF6, SUSD3, SUSD4, SUV39H2, SV2C, SVBP, SVIP, SWI5, SWSAP1, SWT1, SYAP1, SYBU, SYCE1L, SYCE2, SYCE3, SYCP2, SYDE2, SYMPK, SYN1, SYN3, SYNCRIP, SYNDIG1,
SYNDIG1L, SYNE2, SYNE3, SYNGAP1, SYNGR2, SYNGR3, SYNGR4, SYNJ1, SYNJ2, SYNPO2L, SYP, SYPL1, SYPL2, SYS1-DBNDD2, SYT1, SYT10, SYT16, SYT2, SYT5, SYT7, SYTL1, SYVN1, SZRD1, SZT2, TAB1,
TACC2, TACC3, TACO1, TADA1, TADA3, TAF11, TAF13, TAF1B, TAF1C, TAF1D, TAF3, TAF4, TAF5, TAF5L, TAF6, TAF6L, TAF7, TAF8, TAF9, TAF9B, TAFA2, TAFA3, TAFAZZIN, TALDO1, TANGO2,
TANGO6, TANK, TAOK1, TAOK2, TAOK3, TAP2, TAPBPL, TAPT1, TARBP1, TARBP2, TARS3, TAS1R1, TAS1R3, TASOR, TASOR2, TASP1, TATDN3, TAX1BP1, TAX1BP3, TBC1D1, TBC1D10C, TBC1D13, TBC1D14, TBC1D16, TBC1D17,
TBC1D2, TBC1D22A, TBC1D22B, TBC1D23, TBC1D24, TBC1D30, TBC1D31, TBC1D32, TBC1D4, TBC1D5, TBC1D7, TBC1D8, TBC1D9, TBC1D9B, TBCB, TBCC, TBCCD1, TBCD, TBCE, TBCEL, TBCK, TBK1, TBL1XR1, TBL3, TBP,
TBPL1, TBR1, TBX1, TBX10, TBX20, TBX21, TBX4, TBX5, TBX6, TBXA2R, TCAF1, TCAIM, TCAP, TCEA1, TCEA2, TCEA3, TCEANC2, TCF12, TCF20, TCF24, TCF25, TCF3, TCF4, TCF7, TCF7L1,
TCF7L2, TCFL5, TCHP, TCIRG1, TCOF1, TCP11L1, TCP11L2, TCTA, TCTN1, TCTN2, TCTN3, TDG, TDP1, TDP2, TDRD1, TDRD12, TDRD3, TDRD7, TDRKH, TEAD3, TEAD4, TECPR1, TECPR2, TECR, TEDC1,
TEDC2, TEFM, TEKT2, TEKT4, TEKTIP1, TELO2, TEN1, TENM3, TENM4, TENT4A, TENT4B, TENT5C, TEP1, TEPSIN, TERB1, TERF1, TERF2, TERF2IP, TERT, TES, TESC, TESK1, TESK2, TESMIN, TET1,
TET3, TEX10, TEX14, TEX19, TEX2, TEX22, TEX26, TEX261, TEX30, TEX38, TEX56P, TEX9, TFAM, TFAP2A, TFAP2E, TFAP4, TFB2M, TFDP1, TFDP2, TFEB, TFG, TFR2, TFRC, TGFA, TGFB1,
TGFB1I1, TGFB2, TGFB3, TGFBI, TGFBR1, TGFBR2, TGFBRAP1, TGIF1, TGIF2, TGIF2-RAB5IF, TGS1, THADA, THAP1, THAP11, THAP12, THAP3, THAP4, THAP5, THAP6, THAP7, THAP8, THBD, THBS1, THBS2, THBS3,
THBS4, THEM4, THEM6, THNSL1, THOC1, THOC2, THOC5, THOC6, THOC7, THOP1, THRAP3, THRB, THSD7A, THSD7B, THSD8, THUMPD2, THUMPD3, THYN1, TIA1, TIAL1, TICAM1, TICAM2, TIFA, TIGAR, TIGD1,
TIGD2, TIGD4, TIGD5, TIGD6, TIGD7, TIMCC, TIMELESS, TIMM10, TIMM10B, TIMM13, TIMM17A, TIMM21, TIMM29, TIMM44, TIMM50, TIMM8B, TIMMDC1, TIMP2, TINCR, TINF2, TIPARP, TIPE1, TIPIN, TIPRL, TIRAP,
TJAP1, TJP2, TJP3, TK1, TK2, TKFC, TKT, TLCD1, TLCD3A, TLCD3B, TLCD4, TLCD4-RWDD3, TLE1, TLE2, TLE3, TLE4, TLE5, TLE6, TLL2, TLN1, TLN2, TLNRD1, TLR2, TLR5, TLX1,
TLX2, TM2D1, TM2D2, TM2D3, TM6SF1, TM7SF2, TM7SF3, TM9SF1, TMA16, TMBIM4, TMBIM6, TMC6, TMC7, TMC8, TMCC1, TMCC2, TMCC3, TMCO1, TMCO6, TMED1, TMED10, TMED2, TMED4, TMED5, TMED7,
TMED8, TMED9, TMEFF2, TMEM105, TMEM106B, TMEM106C, TMEM107, TMEM109, TMEM11, TMEM114, TMEM116, TMEM117, TMEM120A, TMEM120B, TMEM121B, TMEM123, TMEM126A, TMEM127, TMEM128, TMEM129, TMEM130, TMEM131, TMEM132A, TMEM132B, TMEM132D,
TMEM132E, TMEM134, TMEM135, TMEM138, TMEM141, TMEM147, TMEM14A, TMEM14B, TMEM14C, TMEM150A, TMEM154, TMEM160, TMEM164, TMEM165, TMEM167B, TMEM169, TMEM170A, TMEM170B, TMEM175, TMEM176A, TMEM176B, TMEM177, TMEM178A, TMEM178B, TMEM179B,
TMEM181, TMEM182, TMEM183A, TMEM184A, TMEM184B, TMEM185B, TMEM186, TMEM187, TMEM198, TMEM200A, TMEM200B, TMEM200C, TMEM203, TMEM204, TMEM205, TMEM208, TMEM209, TMEM210, TMEM213, TMEM214, TMEM215, TMEM216, TMEM217, TMEM219, TMEM221,
TMEM222, TMEM223, TMEM225B, TMEM229A, TMEM230, TMEM231, TMEM232, TMEM238, TMEM240, TMEM242, TMEM243, TMEM247, TMEM248, TMEM25, TMEM250, TMEM253, TMEM256, TMEM256-PLSCR3, TMEM258, TMEM259, TMEM260, TMEM263, TMEM266, TMEM267, TMEM268,
TMEM269, TMEM271, TMEM35B, TMEM38A, TMEM39A, TMEM41A, TMEM41B, TMEM42, TMEM43, TMEM44, TMEM52, TMEM53, TMEM59, TMEM59L, TMEM60, TMEM61, TMEM62, TMEM63A, TMEM63B, TMEM64, TMEM65, TMEM67, TMEM68, TMEM69, TMEM70,
TMEM74, TMEM74B, TMEM79, TMEM80, TMEM82, TMEM86B, TMEM87B, TMEM89, TMEM8B, TMEM91, TMEM92, TMEM94, TMEM97, TMEM9B, TMIE, TMOD3, TMPO, TMPPE, TMPRSS12, TMPRSS4, TMSB10, TMSB15A, TMSB15B, TMSB4X, TMTC1,
TMTC2, TMTC3, TMTC4, TMUB1, TMUB2, TMX2, TMX3, TMX4, TNFAIP1, TNFAIP2, TNFAIP3, TNFAIP8, TNFRSF10A, TNFRSF10B, TNFRSF11A, TNFRSF11B, TNFRSF12A, TNFRSF13C, TNFRSF18, TNFRSF1A, TNFRSF21, TNFRSF25, TNFRSF4, TNFRSF6B, TNFSF11,
TNFSF12, TNFSF13, TNFSF9, TNIK, TNIP1, TNIP3, TNK2, TNKS2, TNNC1, TNNC2, TNNI2, TNNI3, TNNI3K, TNNT1, TNNT3, TNPO1, TNPO2, TNPO3, TNRC18, TNRC6A, TNRC6B, TNRC6C, TNS1, TNS4, TOB1,
TOB2, TOGARAM2, TOLLIP, TOM1, TOM1L2, TOMM20, TOMM20L, TOMM22, TOMM34, TOMM40, TOMM5, TOMM6, TOMM7, TONSL, TOP1, TOP1MT, TOP2A, TOP2B, TOP3A, TOP3B, TOP6BL, TOPBP1, TOR1A, TOR1AIP2, TOR1B,
TOR2A, TOR4A, TOX, TOX2, TOX4, TP53, TP53BP1, TP53BP2, TP53I3, TP53INP2, TP73, TPCN2, TPD52, TPD52L2, TPGS1, TPGS2, TPM1, TPM2, TPMT, TPP1, TPP2, TPPP3, TPR, TPRA1, TPRG1L,
TPRN, TPSG1, TPST1, TPT1, TRA2A, TRA2B, TRABD, TRABD2B, TRADD, TRAF1, TRAF2, TRAF3, TRAF4, TRAF6, TRAFD1, TRAIP, TRAK1, TRAK2, TRAM1, TRAM2, TRANK1, TRAP1, TRAPPC1, TRAPPC10, TRAPPC11,
TRAPPC12, TRAPPC13, TRAPPC14, TRAPPC2, TRAPPC2B, TRAPPC2L, TRAPPC3, TRAPPC4, TRAPPC5, TRAPPC6A, TRAPPC9, TRBJ2-1, TRBJ2-5, TRBJ2-6, TRBJ2-7, TRBV3-1, TRBV6-6, TREM1, TREML4, TRERF1, TREX1, TRGV2, TRIAP1, TRIB1, TRIB2,
TRIM11, TRIM13, TRIM14, TRIM17, TRIM2, TRIM21, TRIM24, TRIM25, TRIM26, TRIM3, TRIM33, TRIM37, TRIM4, TRIM41, TRIM44, TRIM46, TRIM47, TRIM52, TRIM59, TRIM62, TRIM65, TRIM66, TRIM68, TRIM69, TRIM7,
TRIM71, TRIM8, TRIO, TRIOBP, TRIP10, TRIP11, TRIP12, TRIP13, TRIP4, TRIP6, TRIR, TRMO, TRMT1, TRMT10B, TRMT11, TRMT112, TRMT13, TRMT1L, TRMT2A, TRMT5, TRMT6, TRMT61A, TRMT61B, TRMU, TRNAU1AP,
TRNP1, TRNT1, TROAP, TRPC3, TRPC4AP, TRPM2, TRPM3, TRPM5, TRPT1, TRPV1, TRPV4, TRPV6, TRRAP, TRUB1, TRUB2, TSACC, TSC1, TSC2, TSC22D1, TSC22D2, TSC22D4, TSEN15, TSEN2, TSEN34, TSEN54,
TSFM, TSG101, TSGA10, TSHR, TSHZ1, TSHZ2, TSHZ3, TSLIG1, TSLIG2, TSLIG3A, TSLIG3B, TSLIG3C, TSN, TSNARE1, TSNAX, TSNAX-DISC1, TSNAXIP1, TSPAN10, TSPAN12, TSPAN13, TSPAN14, TSPAN15, TSPAN17, TSPAN2, TSPAN31,
TSPAN32, TSPAN4, TSPAN5, TSPAN9, TSPEAR, TSPO, TSPO2, TSPOAP1, TSPYL2, TSR1, TSR2, TSR3, TSSC4, TSSK3, TSSK6, TSTD1, TSTD2, TSTD3P, TTBK1, TTBK2, TTC12, TTC13, TTC14, TTC16, TTC17,
TTC21A, TTC21B, TTC22, TTC23, TTC27, TTC29, TTC3, TTC31, TTC33, TTC34, TTC38, TTC39A, TTC39B, TTC4, TTC6, TTC7A, TTC7B, TTC9, TTC9B, TTC9C, TTF1, TTF2, TTI1, TTI2, TTK,
TTL, TTLL1, TTLL11, TTLL12, TTLL4, TTLL6, TTLL7, TTLL8, TTLL9, TTPAL, TTYH1, TTYH2, TTYH3, TUB, TUBA1B, TUBA1C, TUBA4A, TUBA4B, TUBA8, TUBB, TUBB1, TUBB2A, TUBB3, TUBB4B, TUBD1,
TUBG1, TUBG2, TUBGCP3, TUBGCP6, TUFM, TUFT1, TULP3, TULP4, TUSC2, TUT1, TUT4, TUT7, TVP23B, TWF1, TWF2, TWIST1, TWNK, TWSG1, TXLNA, TXLNG, TXN, TXN2, TXNDC11, TXNDC12, TXNDC15,
TXNDC16, TXNDC17, TXNDC5, TXNL1, TXNL4A, TXNRD1, TXNRD2, TXNRD3, TYK2, TYMP, TYMS, TYRO3, TYROBP, TYSND1, TYW1B, TYW5, TZMP1, U2AF1L4, U2AF2, U2SURP, UACA, UAP1, UAP1L1, UBA1, UBA2,
UBA5, UBA52, UBA6, UBAC1, UBAC2, UBALD1, UBALD2, UBAP1, UBAP2, UBAP2L, UBB, UBC, UBE2A, UBE2C, UBE2D1, UBE2D3, UBE2D4, UBE2E1, UBE2E2, UBE2E3, UBE2F, UBE2F-SCLY, UBE2G1, UBE2G2, UBE2H,
UBE2I, UBE2J1, UBE2J2, UBE2K, UBE2L5, UBE2L6, UBE2M, UBE2O, UBE2Q2, UBE2R2, UBE2S, UBE2T, UBE2V2, UBE2W, UBE2Z, UBE3A, UBE3B, UBE3C, UBE3D, UBE4A, UBE4B, UBFD1, UBIAD1, UBL3, UBL5,
UBL7, UBN1, UBOX5, UBQLN2, UBQLN4, UBR1, UBR3, UBR4, UBR5, UBR7, UBTD1, UBTD2, UBTF, UBXN1, UBXN10, UBXN2A, UBXN2B, UBXN4, UBXN6, UBXN7, UCHL1, UCHL3, UCHL5, UCK1, UCKL1,
UCP2, UEVLD, UFD1, UFL1, UFSP1, UGCG, UGGT1, UGGT2, UGP2, UHMK1, UHRF1, UHRF2, UIMC1, ULBP1, ULBP3, ULK1, ULK3, ULK4, UMAD1, UNC119, UNC13B, UNC13D, UNC45A, UNC50, UNC5A,
UNC5B, UNC5C, UNC79, UNC93B1, UNCX, UNG, UNK, UNKL, UPB1, UPF1, UPF2, UPF3A, UPF3B, UPK3BL1, UPP1, UPP2, UQCC2, UQCC4, UQCC5, UQCC6, UQCR10, UQCR11, UQCRH, URB1, URB2,
URGCP, URGCP-MRPS24, URM1, UROD, UROS, USB1, USE1, USF1, USF2, USH1C, USHBP1, USO1, USP1, USP10, USP12, USP13, USP14, USP15, USP19, USP2, USP21, USP22, USP24, USP25, USP27X,
USP28, USP3, USP31, USP33, USP34, USP35, USP36, USP37, USP38, USP39, USP4, USP40, USP42, USP43, USP45, USP46, USP47, USP49, USP5, USP54, USP6, USP6NL, USP7, USP8, USP9X,
USPL1, UST, UTP11, UTP15, UTP18, UTP20, UTP23, UTP4, UTRN, UVRAG, UVSSA, UXS1, VAC14, VAMP1, VAMP3, VAMP4, VAMP8, VANGL1, VANGL2, VAPA, VAPB, VARS1, VARS2, VASH1, VASH2,
VASP, VAT1L, VAV1, VAV2, VAX1, VCAN, VCF2, VCP, VCPKMT, VDAC1, VDAC2, VDAC3, VDR, VEGFA, VEGFB, VEGFC, VENTX, VEPH1, VEZF1, VEZT, VGF, VGLL2, VGLL3, VGLL4, VHL,
VIPAS39, VIPR2, VIRMA, VKORC1, VLDLR, VMA12, VMA22, VMAC, VOPP1, VPS11, VPS13A, VPS13B, VPS13C, VPS13D, VPS16, VPS18, VPS25, VPS26B, VPS26C, VPS28, VPS29, VPS35, VPS36, VPS37A, VPS37B,
VPS37C, VPS37D, VPS4A, VPS4B, VPS51, VPS54, VPS72, VPS8, VPS9D1, VRK1, VRK3, VRTN, VSIG10, VSIG2, VSIG8, VSIR, VSX1, VTI1B, VTN, VWA1, VWA3B, VWA5B2, VWA8, VWC2, VWCE,
WAC, WAPL, WARS1, WAS, WASF2, WASHC2C, WASHC3, WASHC4, WASHC5, WASL, WBP1, WBP1L, WBP2NL, WBP4, WDCP, WDFY1, WDFY2, WDFY3, WDHD1, WDR1, WDR11, WDR12, WDR13, WDR17, WDR18,
WDR19, WDR20, WDR24, WDR25, WDR27, WDR3, WDR31, WDR33, WDR35, WDR36, WDR37, WDR38, WDR41, WDR43, WDR44, WDR45B, WDR47, WDR53, WDR54, WDR59, WDR6, WDR62, WDR7, WDR70, WDR72,
WDR73, WDR74, WDR76, WDR81, WDR83, WDR83OS, WDR87, WDR89, WDR90, WDR91, WDR93, WDSUB1, WDTC1, WEE1, WFDC3, WFIKKN1, WHAMM, WHRN, WIF1, WIPF2, WIPI1, WIPI2, WIZ, WNK1, WNK2,
WNT1, WNT10A, WNT11, WNT16, WNT2, WNT2B, WNT3A, WNT5B, WNT6, WNT7B, WRAP53, WRN, WRNIP1, WTAP, WTIP, WWC1, WWC2, WWC3, WWOX, WWP1, WWP2, WWTR1, XBP1, XIAP, XKR4,
XKR5, XKR6, XKR7, XKR9, XPA, XPC, XPNPEP1, XPNPEP3, XPO1, XPO4, XPO5, XPO6, XPOT, XRCC1, XRCC2, XRCC3, XRCC4, XRCC5, XRCC6, XRN1, XRN2, XRRA1, XTBD1, XXYLT1, XYLB,
XYLT2, YAE1, YAF2, YAP1, YARS1, YBEY, YBX1, YBX2, YBX3, YDJC, YEATS4, YES1, YIF1A, YIF1B, YIPF1, YIPF2, YIPF7, YJEFN3, YJU2B, YKT6, YLPM1, YME1L1, YOD1, YPEL1, YPEL2,
YPEL4, YPEL5, YRDC, YTHDC1, YTHDC2, YTHDF1, YTHDF2, YTHDF3, YWHAB, YWHAG, YWHAH, YWHAQ, YY1, YY1AP1, ZACN, ZAP70, ZAR1L, ZBBX, ZBED11, ZBED3, ZBED4, ZBED5, ZBED8, ZBED8L, ZBTB1,
ZBTB10, ZBTB17, ZBTB18, ZBTB20, ZBTB21, ZBTB24, ZBTB25, ZBTB26, ZBTB32, ZBTB33, ZBTB34, ZBTB37, ZBTB38, ZBTB4, ZBTB40, ZBTB41, ZBTB42, ZBTB43, ZBTB44, ZBTB45, ZBTB46, ZBTB48, ZBTB49, ZBTB7A, ZBTB7B,
ZBTB7C, ZBTB8B, ZC2HC1A, ZC2HC1C, ZC3H10, ZC3H11D, ZC3H12A, ZC3H14, ZC3H15, ZC3H18, ZC3H6, ZC3H7A, ZC3H7B, ZC3HAV1L, ZC4H2, ZCCHC10, ZCCHC17, ZCCHC2, ZCCHC24, ZCCHC4, ZCCHC8, ZCCHC9, ZCRB1, ZCWPW1, ZCWPW2,
ZDHHC11, ZDHHC12, ZDHHC13, ZDHHC14, ZDHHC15, ZDHHC16, ZDHHC17, ZDHHC2, ZDHHC21, ZDHHC22, ZDHHC23, ZDHHC24, ZDHHC3, ZDHHC4, ZDHHC6, ZDHHC7, ZDHHC8, ZDHHC9, ZEB1, ZFAND1, ZFAND2A, ZFAND3, ZFAND5, ZFAND6, ZFAT,
ZFC3H1, ZFHX2, ZFHX3, ZFP1, ZFP14, ZFP2, ZFP3, ZFP30, ZFP36, ZFP36L1, ZFP36L2, ZFP41, ZFP62, ZFP69, ZFP69B, ZFP82, ZFP90, ZFP91, ZFP91-CNTF, ZFPL1, ZFPM1, ZFPM2, ZFR, ZFTA, ZFTRAF1,
ZFX, ZFY, ZFYVE1, ZFYVE16, ZFYVE19, ZFYVE21, ZFYVE27, ZFYVE28, ZFYVE9, ZG16B, ZGLP1, ZGPAT, ZHX1, ZHX1-C8orf76, ZHX2, ZHX3, ZIC1, ZIC2, ZIK1, ZIM2, ZKSCAN1, ZKSCAN2, ZKSCAN3, ZKSCAN5, ZKSCAN7,
ZKSCAN8, ZMAT1, ZMAT3, ZMAT5, ZMIZ1, ZMIZ2, ZMPSTE24, ZMYM2, ZMYM4, ZMYM5, ZMYM6, ZMYND11, ZMYND12, ZMYND15, ZMYND19, ZMYND8, ZNF10, ZNF100, ZNF101, ZNF106, ZNF114, ZNF12, ZNF121, ZNF132, ZNF133,
ZNF14, ZNF140, ZNF141, ZNF142, ZNF143, ZNF146, ZNF148, ZNF16, ZNF160, ZNF174, ZNF177, ZNF18, ZNF180, ZNF184, ZNF189, ZNF19, ZNF197, ZNF2, ZNF200, ZNF202, ZNF212, ZNF213, ZNF217, ZNF219, ZNF227,
ZNF23, ZNF232, ZNF233, ZNF234, ZNF236, ZNF239, ZNF248, ZNF25, ZNF250, ZNF251, ZNF256, ZNF26, ZNF260, ZNF264, ZNF266, ZNF267, ZNF274, ZNF277, ZNF281, ZNF282, ZNF283, ZNF285, ZNF286A, ZNF287, ZNF292,
ZNF30, ZNF311, ZNF316, ZNF318, ZNF319, ZNF32, ZNF321P, ZNF322, ZNF324, ZNF324B, ZNF326, ZNF329, ZNF331, ZNF333, ZNF337, ZNF33A, ZNF34, ZNF343, ZNF346, ZNF347, ZNF354A, ZNF354B, ZNF354C, ZNF358, ZNF362,
ZNF367, ZNF37A, ZNF382, ZNF384, ZNF385A, ZNF394, ZNF395, ZNF396, ZNF397, ZNF398, ZNF407, ZNF408, ZNF410, ZNF414, ZNF419, ZNF420, ZNF423, ZNF425, ZNF428, ZNF43, ZNF432, ZNF436, ZNF438, ZNF440, ZNF441,
ZNF445, ZNF451, ZNF467, ZNF473, ZNF48, ZNF485, ZNF487, ZNF488, ZNF490, ZNF496, ZNF497, ZNF500, ZNF501, ZNF502, ZNF507, ZNF511-PRAP1, ZNF512B, ZNF513, ZNF514, ZNF516, ZNF517, ZNF518A, ZNF521, ZNF524, ZNF525,
ZNF527, ZNF529, ZNF540, ZNF543, ZNF544, ZNF547, ZNF548, ZNF550, ZNF554, ZNF555, ZNF558, ZNF561, ZNF562, ZNF564, ZNF565, ZNF567, ZNF568, ZNF569, ZNF57, ZNF570, ZNF573, ZNF574, ZNF576, ZNF578, ZNF579,
ZNF580, ZNF581, ZNF582, ZNF584, ZNF585B, ZNF586, ZNF589, ZNF592, ZNF593, ZNF594, ZNF598, ZNF605, ZNF607, ZNF610, ZNF614, ZNF615, ZNF616, ZNF620, ZNF621, ZNF622, ZNF623, ZNF627, ZNF628, ZNF629, ZNF638,
ZNF639, ZNF644, ZNF646, ZNF649, ZNF653, ZNF654, ZNF655, ZNF668, ZNF670, ZNF670-ZNF695, ZNF671, ZNF672, ZNF674, ZNF675, ZNF687, ZNF688, ZNF692, ZNF695, ZNF696, ZNF697, ZNF699, ZNF7, ZNF70, ZNF706, ZNF707,
ZNF709, ZNF71, ZNF710, ZNF713, ZNF721, ZNF736, ZNF74, ZNF740, ZNF746, ZNF747, ZNF750, ZNF75A, ZNF76, ZNF764, ZNF766, ZNF768, ZNF77, ZNF770, ZNF771, ZNF773, ZNF775, ZNF778, ZNF781, ZNF782, ZNF783,
ZNF784, ZNF785, ZNF786, ZNF787, ZNF789, ZNF790, ZNF792, ZNF799, ZNF8, ZNF800, ZNF804B, ZNF805, ZNF808, ZNF813, ZNF816, ZNF821, ZNF827, ZNF829, ZNF83, ZNF830, ZNF836, ZNF837, ZNF839, ZNF84, ZNF841,
ZNF843, ZNF844, ZNF845, ZNF846, ZNF852, ZNF853, ZNF860, ZNF862, ZNF865, ZNF875, ZNF879, ZNF888, ZNF891, ZNFX1, ZNHIT1, ZNHIT2, ZNHIT3, ZNRD2, ZNRF1, ZNRF2, ZNRF3, ZP1, ZP3, ZPBP, ZPR1,
ZRANB3, ZRSR2, ZSCAN12, ZSCAN2, ZSCAN20, ZSCAN21, ZSCAN22, ZSCAN25, ZSCAN26, ZSCAN29, ZSCAN30, ZSCAN31, ZSCAN32, ZSCAN5A, ZSWIM2, ZSWIM3, ZSWIM4, ZSWIM6, ZSWIM7, ZSWIM8, ZSWIM9, ZW10, ZXDC, ZYG11B, ZYX,
ZZEF1, ZZZ3
